Organism: Homo sapiens
Source: Enrichr library Rummagene signatures
Set type: gene sets mined from supplementary tables of open-access papers
Resource: https://rummagene.com/

Labelled down (183):
ACSM3, ACTG1, AIF1, AIP, ALDH2, ALOX5AP, ANXA1, ANXA2, ANXA2P2, ANXA5, ANXA6, AP1S2, ARHGDIB, ASS1, BEX3, CAPG, CAVIN2, CBFB, CD37, CD4, CD53, CD68, CD74, CMTM6, COMT,
CORO1A, COTL1, CPA3, CRIP1, CSF2RB, CST3, CST7, CTSH, CTSS, CTSW, CXCR4, CYBA, DES, DOCK2, ENO1, ETHE1, ETS2, FABP5, FABP5P3, FCER1A, FCER1G, FCGR2A, FUOM, FXYD5, GALM,
GHDC, GMFG, GPSM3, GPX1, GRAMD4, GSTM1, GSTM4, GSTM5, GSTZ1, HBE1, HDC, HDHD5, HHEX, HLA-DMA, HLA-DRA, HLA-DRB1, HLA-DRB3, HLA-DRB4, HLA-DRB5, HPCAL1, HPGD, HYAL3, IFI27, IFI27L1, IFI27L2,
IFI30, IFITM2, IFITM3, IGLL1, IGLL5, IL18, IL1B, IL2RG, ITGA2B, ITGB2, ITM2A, ITM2C, LAPTM4B, LAPTM5, LAT, LCP2, LDLRAD3, LGALS1, LIMD2, LITAF, LRRC61, LST1, LTBR, LY6E, LYN,
LYZ, MATK, METRNL, MIF, MPO, MSRB1, MYL12A, MYL12B, MYO1G, NAA38, NCF4, NID1, NT5C3B, PALM2AKAP2, PAPSS1, PARVG, PDLIM1, PHGDH, PINLYP, PKM, PLAC8, PLEK, PLEKHA2, PLXNC1, PPP1R14A,
PRG2, PRSS57, PSMB8, PTGS1, PTPN6, PTPRC, PYCARD, PYGL, QSOX1, RAB34, RAB37, RAB38, RAC3, RHOC, RHOH, RILPL2, RNASE2, RNASE3, RNASE6, RNASET2, RPL39L, RWDD2B, S100A11, S100A8, S100A9,
SAMHD1, SAMSN1, SEPTIN9, SERPINB1, SERPINE2, SERPINF1, SH3BGRL3, SLC16A3, SLC44A1, SMYD2, SPI1, SRGN, STAP1, STING1, TBXAS1, TESPA1, TIMP1, TIPE2, TMED3, TMEM123, TMSB10, TMSB4X, TNFAIP8, TNFRSF1A, TPM4,
TRIB3, TWF2, TXNDC12, UNC13D, VAMP8, VIM, WAS, WNT5B

Set: PMC6787028-41467 2019 12518 MOESM10 ESM.xlsx-Erythroid Gene Sets-CFU-Pro DOWN
Study: PMC6787028
